Organism: Homo sapiens
Source: Harmonizome dataset GeneRIF Biological Term Annotations
Set type: biological term
Association: gene-biological term associations from literature-supported statements describing functions of genes
Measurement: association by literature curation

Genes (7):
AQP5, TOP1, SLC22A8, ABCB1, MUC16, ABCG2, RELA

Set: topotecan
A pyranoindolizinoquinoline used as an antineoplastic agent. It is a derivative of camptothecin and works by binding to the topoisomerase I-DNA complex and preventing religation of these 328 single strand breaks. (Chemical Entities of Biological Interest Ontology, CHEBI_63632)
